Multiple renal cysts
Homo sapiens, Enrichr library DisGeNET

Set type: genes associated with a disease
Resource: https://www.disgenet.org

Genes (14):
PKD1, EPAS1, PRKCSH, PEX13, SEC63, MUC1, DZIP1L, BMPER, MLYCD, TSC1, LRP5, VHL, COL4A1, PKHD1
